Organism: Homo sapiens
Source: Probes & Drugs

Targets (7):
- CASP3 (caspase 3): biochemical pActivity 4.77
- SENP8 (SUMO peptidase family member, NEDD8 specific): biochemical pActivity 4.45
- SENP6 (SUMO specific peptidase 6): biochemical pActivity 4.63
- RAB9A (RAB9A, member RAS oncogene family): biochemical pActivity 5.65
- SKN-1: biochemical pActivity 4.4
- SENP7 (SUMO specific peptidase 7): biochemical pActivity 5.37
- NPC1 (NPC intracellular cholesterol transporter 1): biochemical pActivity 5.75

Compound: PD233677
